GO term: nuclear-transcribed mRNA catabolic process, non-stop decay
Species: Drosophila melanogaster
Database: Gene Ontology annotations
Description: The chemical reactions and pathways resulting in the breakdown of the transcript body of a nuclear-transcribed mRNA that is lacking a stop codon.
Identifier: GO:0070481
Synonyms: non-stop decay; non-stop mRNA decay; nonstop mRNA decay; nuclear-transcribed mRNA breakdown, non-stop decay; nuclear-transcribed mRNA catabolism, non-stop decay; nuclear-transcribed mRNA degradation, non-stop decay
Parent terms: is a nuclear-transcribed mRNA catabolic process
Aspect: biological process
Evidence codes: IBA biological aspect of ancestor; IEA electronic annotation; IGI genetic interaction; IMP mutant phenotype

Genes annotated directly (4):
- Csl4 (Csl4): involved in, IBA
- pcm (pacman): involved in, IGI with pix PMID:25128630; IMP PMID:25128630
- pelo (pelota): involved in, IEA
- pix (pixie): involved in, IGI with pcm PMID:25128630
